GO term: myoblast fate determination
Species: Homo sapiens
Database: Gene Ontology annotations
Description: The cell fate determination process in which a cell becomes capable of differentiating autonomously into a myoblast regardless of its environment; upon determination, the cell fate cannot be reversed. A myoblast is a mononucleate cell type that, by fusion with other myoblasts, gives rise to the myotubes that eventually develop into skeletal muscle fibers.
Identifier: GO:0007518
Parent terms: is a cell fate determination; part of myoblast fate commitment
Aspect: biological process
Evidence codes: TAS traceable author statement

Genes annotated directly (1):
- IFRD1 (interferon related developmental regulator 1): involved in, TAS PMID:7756174
